Organism: Homo sapiens
Source: ChEA3 tissue library, pancreas
Content: genes co-expressed with the factor in samples of this tissue

Co-expressed genes (300):
BRCA1, RP11-277P12.6, BMS1P4, GUSBP4, RPL23AP64, NDE1P2, CTD-2522E6.4, XAGE5, CTD-2666L21.2, ACTG1P17, CXADRP3, ANO4, CTD-2124B8.2, SYCP2L, CEP164P1, AC002543.2, RP11-885B4.2, HMGB1P14, RP11-74C1.2, RP11-677O4.4, AC006335.11, IFIT6P, KRT8P30, SERPINB11, RP11-361M10.3,
POLR3A, RP11-606M12.1, BNIP3P40, ACRV1, LRRC37A9P, MRPL49P1, HEATR4, RP11-29O13.1, KRIT1, PPIHP1, KRT18P61, GOLGA8IP, HSPA8P15, KRT26, RP11-6B6.3, RP11-1099M24.8, RPL21P44, RP11-162A12.3, RP11-365O16.1, MYH3, RP11-762H8.2, COX7B2, RPS15AP5, RP1-283E3.4, SLC35E2A,
RP11-72B4.2, PCDHGB9P, MSH3, RPL23AP12, RP11-119H12.3, AGGF1P8, RP11-810D13.1, ATP8A2P3, RP1-228P16.7, OR51G1, MYL1, NPHP3-ACAD11, ZNF417, DBIL5P2, RP11-390P2.2, NDUFB8P2, ZNF808, RP5-1155K23.4, DUX4L35, IFNA13, GDPD1, RP11-64K12.1, GS1-124K5.2, GDPD4, BPIFB9P,
ART1, SPINK6, RP11-407P15.1, CORT, RPS3AP33, HTR4, VN2R3P, PHF24, YBX1P7, GAPDHP45, RPL30P13, RP11-1006G14.5, UBE3AP2, RPL32P9, CTD-3145H4.1, TAF9BP1, FLJ42102, RP11-15E18.5, CTF2P, RP11-123C21.1, AC010878.3, ACTR3BP4, NIFKP1, RP11-571I18.2, TMT1AP1,
SLC9B1P3, DDX55P1, SCGB1D5P, PABPC1P7, RP11-222O23.1, AC066692.3, RP11-578F21.6, RPL21P3, OR10R3P, NUDT13, RP4-560B9.6, MTCO1P4, RP11-266I3.8, RP1-276J11.3, AC243756.1, CST8, IGHVII-74-1, RP11-822E23.3, BOLA3P4, OR9R1P, OR1P1, RP11-467I20.5, OR4A16, RP11-143H17.1, XXBAC-BPG34I8.3,
NMD3P2, OR5BS1, CTBP2P1, KRTAP19-9P, DEFB105A, AC068287.1, OR4C12, LA16C-306E5.1, RP3-415N12.1, GRK7, RPSAP18, NUCLEOLINP1, SPATA31C2, MARK2P15, MTCO3P21, AF238380.8, IGLVIVOR22-2, OR56A7P, USP9YP26, MMP27, BRWD1P2, ASB11, RP11-644F5.17, IGBP1P4, DUX4L37,
OR9N1P, GALNTL5, CLCA3P, RP13-539F13.2, RP11-526I8.2, RP11-19P22.6, OR4C50P, BNIP3P32, HMGB3P20, RP11-157K17.5, ABRA, RPL23AP30, TMPOP1, FAM151B, CAB39P1, RP11-637O19.3, XBP1P1, ZNF235, CTD-3105H18.14, C1orf146, RP11-106M3.5, RP11-561O4.1, CLCN3P1, TARDBPP1, RARRES2P11,
RP11-646J21.7, RP11-21I4.2, RP11-137P24.5, EEF1DP2, ZFP30, RPL7P41, RP11-96K14.1, AC108039.3, OR13I1P, BLACE, WI2-89927D4.1, ANP32BP2, PRDM10, ZNF234, APOC4, CTC-412M14.5, RP11-507M3.1, RP11-745A24.1, RP11-753C18.8, RP11-344H11.5, HSPD1P10, RP11-686D22.6, PKD1L3, EEF1A1P2, NEK11,
FASTKD1, RP11-370B6.1, SUMO1P4, TMEM210, CES5A, TIRAP, SLC6A13, AC009091.1, RP11-1109M24.12, RP11-1109M24.7, RPL21P54, TMPRSS12, RP5-930J4.5, RP11-389C8.1, SLC23A1, AL353662.1, AADACL3, TMEM89, ZC3H11B, BPIFB2, LL0XNC01-240C2.1, AL132640.1, ENPP7P11, RP11-2I17.1, TATDN1P1,
CTB-152G17.5, RP1-223H12.5, RP11-111F5.6, PPIAL4E, RP11-347J14.4, GABRR1, GH2, GTF2IP11, RP11-331H13.1, TEX29, ZRANB3, TSPYL6, TAF7L, HMGN2P34, MARK2P4, RP11-368M16.3, C8orf44-SGK3, VN1R2, ZP2, GPR25, PIGB, LUZP2, FBP2, BNIP3P41, C14orf93,
RUNDC3B, PGPEP1L, SLC5A8, RPLP1P11, RP1-199J3.5, RP11-65B23.3, CHRNA1, GPR150, GOLGA6B, PTPN2P1, RP11-351I24.3, RP11-447H19.1, AP000619.5, RP11-343C2.7, DNAJB1P1, CFAP47, ZNF623, IQSEC3P1, RP11-264F23.1, RP11-578F21.10, RTP1, SP4, RPL5P32, EXO5, TGS1,
RRP8, HYAL4, UPF3AP1, ZNF209P, RAD21L1, PRR13P4, MYL10, RHOQP1, LDLRAD1, MEMO1P1, HMGN2P7, AMZ1, PABPC1P10, ZNF283, DDX50P1, MLANA, SCB-64M4.1, SLC25A6P2, DBT, ST7L, THUMPD1P1, CTD-2568A17.1, RP1-315G1.1, RP11-29H23.5, TAS2R39

Transcription factor: ZNF221 (zinc finger protein 221)
